mitochondrial DNA-directed RNA polymerase complex
Bos taurus, Gene Ontology annotations

A DNA-directed RNA polymerase complex located in the mitochondrion. Mitochondrial RNA polymerase is composed of two subunits, a catalytic core, which resembles the enzymes from bacteriophage T7 and T3, and a specificity factor required for promoter recognition, which is similar to members of the eubacterial sigma factor family. In S. cerevisiae, these are encoded by the nuclear genes RPO41 and MTF1 and the specificity factor, required for promoter recognition and initiation, is not present in the elongating form.

Identifier: GO:0034245
Synonyms: mitochondrial RNA polymerase holoenzyme complex
Parent terms: is a DNA-directed RNA polymerase complex; is a mitochondrial protein-containing complex
Aspect: cellular component
Evidence codes: IBA biological aspect of ancestor

Genes annotated directly (1):
- POLRMT (RNA polymerase mitochondrial): part of, IBA
